Compound: PD020019
Species: Homo sapiens
Database: Probes & Drugs

Targets (19):
- HTR2B (5-hydroxytryptamine receptor 2B): biochemical pActivity 7.23
- NISCH (nischarin): biochemical pActivity 6.06
- ADRA2C (adrenoceptor alpha 2C): biochemical pActivity 6.2
- HTR5A (5-hydroxytryptamine receptor 5A): biochemical pActivity 6.02
- DRD4 (dopamine receptor D4): biochemical pActivity 5.2
- HTR1D (5-hydroxytryptamine receptor 1D): biochemical pActivity 7.65
- HTR1A (5-hydroxytryptamine receptor 1A): biochemical pActivity 7.91
- HTR2A (5-hydroxytryptamine receptor 2A): biochemical pActivity 7.02
- HRH1 (histamine receptor H1): biochemical pActivity 5.32
- HTR1E (5-hydroxytryptamine receptor 1E): biochemical pActivity 5.46
- SLC6A4 (solute carrier family 6 member 4): biochemical pActivity 5.19
- HTR7 (5-hydroxytryptamine receptor 7): biochemical pActivity 7.7
- HTR2C (5-hydroxytryptamine receptor 2C): biochemical pActivity 5.66
- ADRA2B (adrenoceptor alpha 2B): biochemical pActivity 5.77
- HTR6 (5-hydroxytryptamine receptor 6): biochemical pActivity 6.89
- TMEM97 (transmembrane protein 97): biochemical pActivity 6.04
- HTR1B (5-hydroxytryptamine receptor 1B): biochemical pActivity 6.52
- ADRA2A (adrenoceptor alpha 2A): biochemical pActivity 6.76
- CPT2 (carnitine palmitoyltransferase 2): biochemical pActivity 5.61
